PMC11356930__F3
Homo sapiens, Harmonizome dataset PFOCR Pathway Figure Associations 2024

MEHTCMPs on the MAPK signaling pathway (Pathway Figure Optical Character Recognition, )

Study: PMC11356930
Link: https://pfocr.wikipathways.org/figures/PMC11356930__F3.html
Set type: pathway
Association: protein-pathway associations extracted from figures in published literature
Measurement: association by literature curation

Genes (9):
STAT1 GRB2 MYD88 STAT3 IRAK1 IRAK4 LBP RAF1 TRAF6
